Phenotype: chemical compound accumulation: abnormal (NADH)
Species: Saccharomyces cerevisiae S288C
Database: Saccharomyces Genome Database phenotype annotations
Parent terms: is a chemical compound accumulation: abnormal

Genes whose perturbation gives this phenotype (2):
- AGC1 (citrin): null, classical genetics, stationary phase, null displays an increase in peroxisomal NADH but a reduction in cytosolic NADH PMID:31936501
- GPD1 (glycerol-3-phosphate dehydrogenase (NAD(+)) GPD1): null, classical genetics, stationary phase, null displays an increase in peroxisomal NADH but a reduction in cytosolic NADH PMID:31936501
